# Actinic Cheilitis

Organism: Rattus norvegicus
Source: Rat Genome Database disease ontology annotations
Evidence codes: ISO sequence orthology

Genes annotated directly (1):
- Il10 (interleukin 10): ISO PMID:26723902

Identifier: DOID:9001995
Synonyms: Actinic cheilosis
Parent terms: is a cheilitis
